citrullinemia
Drosophila melanogaster, Alliance of Genome Resources disease annotations

An inherited urea cycle disorder that involves the accumulation of ammonia and other toxic substances in the blood.

Identifier: DOID:9273
Synonyms: argininosuccinic acid synthase deficiency disease; argininosuccinic acid synthetase deficiency; Argininosuccinic Acid Synthetase Deficiency, Complete; Argininosuccinic Acid Synthetase Deficiency Disease; argininosuccinic acid synthetase deficiency disease, partial; argininosuccinic acid synthetase deficiency, partial
Parent terms: is a urea cycle disorder
Child terms with annotated genes: classic citrullinemia (1); Citrullinemia Type 2 (1)
Evidence codes: IEA electronic annotation

Associated genes (6):
- aralar1 (aralar1): implicated via orthology, IEA based on AGC1 (Sce), Slc25a13 (Mmu)
- arg (arginase): marker via orthology, IEA based on ARG1 (Hsa)
- Ass (Argininosuccinate synthase): implicated via orthology, IEA based on ASS1 (Hsa); IEA based on Ass1 (Mmu), ass1 (Dre)
- CG1628 (uncharacterized protein): implicated via orthology, IEA based on SLC25A15 (Hsa)
- GC1 (Glutamate Carrier 1): implicated via orthology, IEA based on AGC1 (Sce)
- GC2 (Glutamate Carrier 2): implicated via orthology, IEA based on AGC1 (Sce)
